Organism: Caenorhabditis elegans
Source: WormEnrichr library Coexpression Predicted GO Molecular Function 2018
Set type: genes predicted for the term from their co-expression with genes already linked to it

Genes (200):
aat-5, abts-3, ace-2, acr-12, acr-15, acr-2, aex-3, amt-3, arrd-17, avr-14, B0198.3, cal-4, camt-1, cat-1, cca-1, ccb-1, cccp-1, cdk-14, cdkl-1, cest-19, cfi-1, cha-1, che-3, che-7, cho-1,
cka-2, ckk-1, ckr-2, clip-1, cmk-1, cpna-4, cpna-5, daf-37, daf-7, dat-1, deg-3, dgk-1, dlk-1, dop-1, dop-2, dop-3, dop-5, dyn-1, eat-4, egl-19, egl-2, egl-21, egl-23, exc-7, exp-2,
F10E7.9, F21D12.3, flp-1, flp-18, flp-9, gap-1, gar-1, gar-2, gar-3, gbb-1, gbb-2, glc-3, glc-4, glr-1, glr-3, glr-5, gnrr-4, gpa-3, gpa-7, gpcp-1, gsa-1, H10E21.5, hda-4, hif-1, ida-1,
inx-1, jnk-1, kcc-2, kcnl-1, kcnl-2, kcnl-3, kin-2, kin-29, kin-36, klp-4, klu-1, klu-2, kvs-1, kvs-2, kvs-3, kvs-5, lev-1, lgc-38, lgc-39, lgc-4, lgc-46, lgc-50, lgc-56, lgc-57, lgc-58,
lin-14, lron-14, mapk-15, marc-5, mca-3, mec-1, mec-2, mec-4, mec-7, mgl-2, mgl-3, mrp-1, ncx-4, ncx-5, nep-2, nhr-6, nmr-1, npr-16, npr-18, npr-27, npr-28, npr-3, pde-1, pde-4, pde-6,
pdfr-1, pef-1, pitp-1, pkc-1, plc-1, ptl-1, ptp-3, rab-3, rpm-1, sad-1, saeg-1, sbt-1, scd-2, seb-3, sem-4, ser-2, ser-3, shk-1, shl-1, shw-1, slo-1, slo-2, snt-1, snt-4, snt-7,
sta-1, sulp-1, syd-1, tag-180, tax-6, tba-5, tbc-16, tbc-18, tbc-8, tig-2, tmc-1, tom-1, tpa-1, trk-1, trp-1, trp-2, twk-17, twk-29, twk-39, twk-43, twk-7, twk-8, twnk-1, tyra-3, ubc-17,
unc-10, unc-103, unc-104, unc-13, unc-14, unc-16, unc-18, unc-2, unc-25, unc-31, unc-36, unc-43, unc-47, unc-49, unc-53, unc-58, unc-68, unc-7, unc-73, unc-77, unc-8, unc-80, unc-82, unc-9, zfh-2

Gene set: ion channel activity (GO:0005216)
